Organism: Rattus norvegicus
Source: miEAA, GO Annotations indirect mature

microRNAs (9):
rno-miR-133a-3p rno-miR-133b-3p rno-miR-138-5p rno-miR-140-5p rno-miR-200a-3p rno-miR-290 rno-miR-34a-5p rno-miR-93-5p rno-miR-9a-5p

microRNA set: negative regulation of peptidyl-lysine acetylation (GO:2000757)
